# PHOX2B (paired like homeobox 2B) (part 1 of 2)

Organism: Homo sapiens
Source: UniBind robust binding sites
Method: ChIP-seq peaks with a well-placed motif match, within 1000 bases of a transcription start site; from most of the collection's experiments

Genes with a site, most supported first (4878):
ENSG00000289893, BSDC1, ENSG00000236274, Y_RNA, OOSP1P1, ELAVL4, CDKN2C, ENSG00000237453, NFIA-AS2, ENSG00000236646, LINC01359, COX6CP13, RN7SL854P, PDE4B, AC105271.1, LINC01781, PRKACB, ALG14, PLPPR5, AC093157.2, BCAS2, FTH1P22, AL359915.1, LINC01780, LIX1L-AS1,
CTSS, SLC25A44, VANGL2, ATF6, ATF6-DT, ADCY10, LINC00626, RGS2-AS1, B3GALT2, AL513348.1, CRB1, ENSG00000227747, MYOG, ENSG00000226843, LINC01717, ENSG00000223375, H3-3A, AL627308.3, LGALS8, LGALS8-AS1, LOC105373220, KRT18P32, ENSG00000227854, ZBTB18, OR2L5,
OR2L2, ENSG00000289882, LOC107984195, NET1, MALRD1-AS1, AC069549.2, RNU7-12P, SVIL, MTND4LP11, LINC02623, DRGX, CSTF2T, CDK1, ENSG00000228065, ATOH7, ENSG00000278992, AC010163.1, LINC01519, LOC105378402, LOC124902479, HIF1AN, AC010789.2, LINC03046, SFR1, ADD3,
ADD3-AS1, ABLIM1, MIR3941, LINC02641, OR52N4, LMO1, AC013549.3, AC040936.1, AL137804.1, PAMR1, AC087277.1, LRRC4C, API5, ENSG00000246250, AC018716.2, OR8I1P, PHOX2A, ENSG00000256148, AP002768.1, MIR4490, TUBB4BP4, AP002383.2, CEP57, ENSG00000255469, RNU4-55P,
MIR4491, ENSG00000288070, AP003174.1, RNU6-376P, ARHGEF12, AP000821.1, RNU4ATAC16P, ENSG00000256837, ACSM4, APOLD1, ENSG00000255727, LMO3, LINC02955, BRI3P2, AC008011.2, AC009320.1, ENSG00000233381, IFITM3P2, RNU6-494P, AC084824.3, ENSG00000257228, ANO6, TUBA1A, SPATS2, LIMA1,
LARP4, IGFBP6, ATP5F1B, IL22, RAP1B, ENSG00000289173, AC020656.1, FRS2, LOC100128674, CAPS2, AC078820.1, PRXL2AP1, MIR618, SLC6A15, LRRIQ1, TSPAN19, RNU7-120P, LINC01619, LOC105369908, AC026108.2, LINC02401, AC009803.2, AC079384.2, TAOK3, DIABLO,
LOC128125816, ENSG00000279478, ENSG00000256825, LOC124903135, MIPEP, PCOTH, RNU6-64P, Metazoa_SRP, ENSG00000277319, ENSG00000279314, ENSG00000289617, AL138690.1, NBEA, POSTN, ENSG00000277752, VPS36, LINC00374, ENSG00000197991, LINC02339, LOC124900345, RNU6-79P, RNY1P5, AL160154.1, RNU6-75P, ENSG00000233124,
MBNL2, LINC01044, ENSG00000238344, PNP, ZNF219, TMEM253, TRAV5, LINC03199, PNN, LOC100420765, ENSG00000214900, TRIM9, ZNF410, CEP128, AL355095.1, LINC02309, UNC79, LINC02299, MEG3, RPUSD2, OIP5-AS1, AC090510.4, RNU6-953P, ENSG00000259354, ENSG00000259296,
AC011912.1, AC018926.1, LINC03065, TCF12, RPS3AP6, ENSG00000286457, USP3, TRIP4, RNU5B-1, ENSG00000279421, AC103876.1, AC106028.2, AC106028.4, ENSG00000272888, CHD2, MIR3175, ENSG00000259579, RNU6-807P, AC025283.2, ENSG00000259929, AC005632.3, NSMCE1-DT, FRG2GP, DNAJA2, DNAJA2-DT,
AC009054.1, LOC101928392, GSE1, RPL21P122, RNY4P13, ENSG00000278918, KRT24, UBTF, AC003102.1, ENSG00000288877, NMT1, HEXIM2, ENSG00000224505, TOM1L1, ANKFN1, VEZF1, AC005856.1, AC005828.4, ENSG00000265883, ENSG00000283376, ABCA6, LOC124904115, SEC14L1, AC021683.5, CLUL1,
CABLES1, AC018697.1, RIT2, AC100779.1, ENSG00000267337, TCF4, AC027097.2, ALPK2-AS1, AC027514.1, KDSR, KDSR-DT, ENSG00000265352, OR4G3P, DOT1L, SEMA6B, MIR6790, AC008759.3, VN1R90P, AC008738.1, ZFP30, FPR1, ENSG00000236172, LOC105373432, ENSG00000229087, ENSG00000237670,
LINC01381, AGBL5, AGBL5-AS1, RMDN2, ARHGEF33, ENSG00000227028, LINC02898, AC073283.2, SPTBN1, RTN4, DBIL5P2, LINC01873, LOC101927661, LINC01829, AC023115.1, PCGF1, TLX2, ENSG00000227088, RNU7-46P, ENSG00000234177, ANAPC1, HNMT, ZEB2, ENSG00000273537, ENSG00000277444,
AC104777.1, TBR1, SCN2A, CSRNP3, RAPGEF4, AC010894.3, LINC01116, LINC01117, CHROMR, AC068196.1, AC093639.1, ENSG00000227227, CALCRL, LINC01090, GULP1, PCGEM1, ALS2, ENSG00000224463, CMKLR2, ENSG00000223725, ENSG00000288732, ENSG00000289002, AC072062.1, ABCA12, LOC102724849,
RNU6-136P, LOC105373888, ENSG00000235610, SCG2, RHBDD1, ENSG00000290086, AC093915.1, GPR35, BTBD3, OTOR, CTNNBL1, AL133419.1, SNAI1, TSHZ2, AL109930.1, ZNF217, APCDD1L-DT, MIR548AG2, MIR99AHG, RNU6-426P, ENSG00000244676, AL157359.1, ENSG00000215351, AF241725.1, RNU4-45P,
LINC01697, ENSG00000227840, IFNAR1, ENSG00000289238, CRYZL1, ETS2, ENSG00000288777, RBFOX2, Z95114.4, AC023481.1, SSUH2, ENSG00000233133, RBMS3-AS2, CLASP2, MAP4, SLMAP, ENSG00000242741, ENSG00000288793, ROBO1, MTCO2P6, ENSG00000232535, ENSG00000184220, FILIP1L, IMPG2, SENP7,
FCF1P3, ZFAND2AP1, ABHD10, LOC105374058, PARP15, AL449214.1, ENSG00000249253, CLDN18, TFDP2, P2RY12, SUCNR1, CCNL1, RSRC1, IQCJ-SCHIP1, SCHIP1, LINC01192, KMT5AP3, AC068759.1, ENSG00000226779, RNU6-681P, AC068308.1, ENSG00000241098, HTR3E, LINC02052, GMNC,
RNU6ATAC24P, NAA50P2, LINC01587, MTCYBP43, KLB, PHOX2B, PHOX2B-AS1, LINC00682, AC096734.1, ENSG00000242262, FRYL, AC110792.2, ENSG00000251105, AC110611.1, CENPC, ENSG00000250376, GRSF1, G3BP2, AC034139.1, ENSG00000248448, LINC00575, NKX6-1, WDFY3-AS1, MAPK10, AC108516.1,
MMRN1, ENSG00000187653, ENSG00000279013, KRT19P6, SMARCAD1, SMARCAD1-DT, MTND5P5, OSTC, AC139718.2, TOX4P1, MIR302C, MIR302D, MIR367, MIR302A, MIR302B, SEC24D, ENSG00000245958, NUDT6, INTU, PGRMC2, LOC101927259, AC096711.1, ENSG00000280352, AC093903.1, ELF2,
LOC105377451, FBXW7-AS1, RAPGEF2, RNU6-284P, PHB1P14, HAND2, HAND2-AS1, AC092673.1, ENSG00000287581, RNA5SP178, AC026785.3, TAF11L2, CDH12, AC010445.1, AC112172.2, ENSG00000250984, RNU7-130P, OXCT1, IL6ST, PDE4D, PART1, ENSG00000273701, ENSG00000275634, LOC100420027, ENSG00000249981,
ENSG00000288883, ANKDD1B, ZBED3, ZBED3-AS1, PDE8B, LHFPL2, ENSG00000251495, VCAN-AS1, ENSG00000249776, GLRX, LIX1, ENSG00000250331, RGMB, RGMB-AS1, PPIP5K2, AC024587.2, TSLP, AC114284.1, AC025465.3, ENSG00000248752, C5orf63, ENSG00000279446, ENSG00000288892, RNF14, AC005592.1,
AC026688.2, LOC124901122, LINC01847, RNU6-168P, LOC102546299, PSMG4, AL445430.2, ENSG00000234261, LNC-LBCS, AL031767.2, PRL, KIAA0319, SLC17A2, H4C2, HFE, H2BC5, ENSG00000289117, ENSG00000291338, H2BC6, ENSG00000283064, H2AC13, H3C10, H4C11, H3C12, LINC00533,
HMGA1, ENSG00000288879, DNAH8, OARD1, LOC124900230, FBXO9, EYS, RIMS1, ENSG00000218732, ENSG00000218029, ENSG00000235357, LIN28B, Z95118.2, FYN, TUBE1, FAM229B, ENSG00000237234, LINC02518, MARCKS, HDAC2, ENSG00000228624, RPL17P23, TBPL1, LINC01625, LINC02840,
MTND4P13, MTND4LP20, MTND3P20, MIR3692, BX322234.2, AL354892.3, ENSG00000271526, ENSG00000224667, C7orf78, ETV1, AGR3, HDAC9, MACC1, GIRGL, CDCA7L, ENSG00000289109, NT5C3A, SUGCT-AS1, AC004870.2, MAGI2, CD36, ENSG00000229436, ENSG00000233491, PCLO, SEMA3A,
SAMD9L, ENSG00000239486, ENSG00000243193, AC004014.1, AC073323.1, RNU6-296P, AC018638.7, RNU6-223P, AC024084.1, TRIM24, SVOPL, UBN2, OR2R1P, RNY4, PRSS51, RP1L1, AC107918.5, FGL1, ENSG00000253907, FBXO16, AC084262.1, LOC107986935, NRG1-IT1, RN7SL621P, AC124067.1,
LINC01605, ENSG00000286837, RPL37P6, SDCBP, RNA5SP267, AC018953.2, SNORD87, PKIA-AS1, TPD52, ENSG00000260317, RN7SL308P, ENSG00000231942, NBN, CALB1, LOC105375638, AC016885.2, AC107909.2, ENSG00000253633, AC103853.1, OXR1, AC022360.2, AC090193.1, ENSG00000253885, WASHC5-AS1, LINC00861,
PCAT2, ENSG00000289906, RFX3, AL161449.2, ENSG00000288556, ELAVL2, LINGO2, MIR873, PTENP1, PTENP1-AS, ENSG00000229273, GLIDR, AL138749.1, RNU6-669P, LINC00587, NIPSNAP3A, ENSG00000230030, SNORA70C, RPL10P3, DAB2IP, LOC101929116, ENSG00000279137, GARNL3, DBH, GLT6D1,
TLR7, RS1, KLHL15, RBM39P1, EDA, MTND6P32, ENSG00000234228, AL355602.1, ENSG00000289380, ARHGEF10L, LOC124904769, EYA3, TAF12, AL360012.1, RNU11, RPS29P6, PPIEL, ENSG00000259943, RNU5D-1, ENSG00000290102, RNA5SP48, ENSG00000279049, AL592431.1, RN7SL130P, AL359894.1,
ENSG00000271618, ERICH3, ENSG00000287647, RN7SL370P, USP33, AL353651.2, LOC105378810, AL360219.1, LOC124900422, LINC02801, ENSG00000286758, AC099063.4, ENSG00000231613, CDC7, DIPK1A, CDC14A, AC104457.2, ENSG00000233359, STXBP3, WDR47, AP4B1-AS1, VTCN1, ENSG00000289041, ARNT, AL450992.2,
ADAR, TSACC, CYCSP52, AL138899.1, MIR4654, LOC127814295, PBX1-AS1, FMO9P, SCYL3, MIR3120, MIR214, RN7SKP156, RNA5SP73, ENSG00000238108, ENSG00000226723, ENSG00000236792, CFH, ASPM, AC096631.1, LINC02789, KIF14, CAMK1G, ENSG00000283952, RPL31P13, PROX1-AS1,
AL356364.1, RAB3GAP2, CNIH4, PARP1, ZNF678, FAM89A, RNU4-77P, LNCATV, LINC01348, AL359764.2, CEP170, AL606534.2, AL590483.4, ENSG00000238224, RPL7AP82, AL591848.3, ENSG00000227953, OR2L3, ADARB2, AC022535.3, LINC00705, ENSG00000287023, LINC00710, CELF2, FAM107B,
LOC105376429, RNU6-1075P, RSU1, LOC105376435, ENSG00000230112, SKIDA1, ENSG00000277563, ENKUR, ENSG00000278830, ENSG00000232624, LYZL2, ENSG00000226412, CREM, AL590730.1, LOC124900298, NAMPTP1, LINC01264, ENSG00000237590, ENSG00000277757, OR13A1, PRKG1-AS1, SNRPEP8, AL355314.1, RN7SKP196, RNU2-72P,
RNU6-543P, MICU1, AC063962.1, ZNF503-AS1, POLR3A, RPS24, FAS, IFIT2, LOC124902477, KIF20B, AL157400.3, ENSG00000289512, HECTD2-AS1, BTAF1, RPL34P20, LINC03191, AL133387.1, LDB1, ENSG00000235266, HABP2, MIR4681, ENSG00000213170, C10orf90, ENSG00000275666, ZNF215,
AC027804.1, ENSG00000254789, MIR8054, ENSG00000254456, MIR610, ENSG00000255207, ENSG00000280321, ENSG00000279004, SEPTIN7P11, OR8H2, OR8U1, MED19, TMX2, TMX2-CTNND1, TMEM258, FEN1, RNU6-1243P, ENSG00000289194, UQCC3, AP001160.4, SNRPGP19, AP001922.2, AP000893.2, LOC100420800, MTND1P35,
LINC02756, ENSG00000227593, KDM4F, SRSF8, ENSG00000282834, MTMR2, ENSG00000255502, ENSG00000255059, ENSG00000270868, AP001486.2, ENSG00000255336, KBTBD3, ENSG00000254811, ENSG00000254890, ENSG00000227487, HTR3B, NXPE1, JHY, SNORD14E, SNORD14D, ENSG00000255358, ENSG00000255371, TSPAN9, CLSTN3, ENSG00000256904,
AC010186.3, TAS2R8, LOC100420583, MANSC1, RPL23AP66, AC007527.1, AC092112.1, PIK3C2G, ENSG00000256663, KCNJ8, SOX5-AS1, DNAI7, ETFRF1, AC022509.5, FAR2, ENSG00000257687, TWF1, TMEM117, AC009464.1, TUBA1C, ATF7, ATF7-NPFF, CISTR, HOXC4, ENSG00000273046,
CBX5, ENSG00000289154, OR6C3, CS, ENSG00000257303, XPOT, ENSG00000288665, ENSG00000225422, ENSG00000279310, ENSG00000257139, ENSG00000288530, LINC02445, ATXN7L3B, AC078820.2, SYT1, ENSG00000238842, MIR617, TMTC2, LOC107984536, MGAT4C, LINC02391, CRADD, PLXNC1, AC073655.3, MIR5700,
ENSG00000289510, LOC124902995, DEPDC4, AC068643.1, MIR3657, TPCN1, LINC02423, MIR3908, AC068790.5, AC068790.6, ENSG00000256630, RIMBP2, ENSG00000256151, ENSG00000280311, ENSG00000238132, LINC00362, RNU6-58P, TNFRSF19, ENSG00000196593, FRY, ENSG00000237637, N4BP2L2-IT2, LINC00457, ENSG00000228825, LOC105370169,
RNU6-57P, ENSG00000233821, ENSG00000281883, RN7SKP5, RNU6-68P, RNY3P2, RPL18P10, SERPINE3, ENSG00000275071, AL138997.1, LINC02338, DIAPH3, DIAPH3-AS1, AL354810.1, LINC00395, ENSG00000290963, AL512452.1, LOC101927072, AL353660.1, POU4F1, OBI1, LINC00564, RNU6-67P, ENSG00000233528, AL355677.1,
ENSG00000261666, LINC01040, MTND5P2, ENSG00000286334, NALCN-AS1, AL161431.1, ENSG00000229792, OR4H12P, LOC100421751, OR4K17, AL355922.4, TRAV29DV5, TRAJ58, TRAJ57, TRAJ56, LINC02293, RN7SL660P, AL392023.2, TRAPPC6B, ENSG00000257900, LINC00871, RPS29, RN7SL1, NEMF, DMAC2L,
NID2, ENSG00000285774, LOC102723670, CCDC198, AL139021.1, RN7SL530P, AF107885.2, SEL1L, RNU4-92P, GPR68, PPP4R3A, LYSET, MOAP1, ENSG00000259066, BTBD7, RNU2-33P, SNORD113-2, SNORD113-7, SNORD114-1, SNORD114-2, SNORD114-5, LOC124903418, ENSG00000225746, SNORD114-19, SNORD114-17,
SNORD114-18, SNORD114-23, SNORD114-24, LINC02691, IGHV3-62, SNORD64, PWAR5, ENSG00000288726, ACTG1P15, AC078909.2, ENSG00000175779, NUSAP1, MFAP1, AC025430.1, AC051619.4, ENSG00000259342, AC091074.3, ENSG00000259301, AC010999.1, PDCD7, RNU5A-1, SKOR1, AC027088.5, LOC124900369, SIN3A,
MIR3713, EFL1, ENSG00000259608, LOC102724452, MIR9-3HG, MESP2, AC103739.2, AC091544.7, AC103996.2, ENSG00000259275, AC015660.2, ENSG00000215154, LOC652276, RNU6-328P, U95743.1, IGSF6, ENSG00000279554, ENSG00000261711, ENSG00000290413, SALL1, LOC105371256, ENSG00000234337, CHD9, ENSG00000280227, ENSG00000287909,
ENSG00000245694, GNAO1-DT, SNORA46, ENSG00000261278, ENSG00000237901, PDP2, AC012321.1, ENSG00000280092, ZFHX3, PSMD7-DT, ENSG00000279100, CFDP1, AC009163.7, DUXB, AC009139.1, CMIP, MIR6504, ENSG00000261410, SMG6, CD68, ALOXE3, SNORD118, AC005695.2, MYH3, SCO1,
ADPRM, LINC02093, PRPSAP2, ENSG00000233098, AC069366.2, ENSG00000264689, AC061975.7, AC104564.5, AC104984.3, AC024614.2, ENSG00000286030, AC243773.2, PIP4K2B, IKZF3, SMARCE1, GAST, JUP, ATP6V0A1, FZD2, RN7SL819P, ENSG00000291209, TTLL6, WFIKKN2, LOC101927389, COIL,
AKAP1, AKAP1-DT, RNVU1-34, SCARNA20, AC005746.1, TANC2, EEF1DP7, ENSG00000272006, MIR634, KPNA2, KCNJ16, AANAT, MFSD11, LOC105371899, ENSG00000280122, LOC400622, MIR3976, AP001033.2, AC106037.3, GALNT1, RPL17P45, AC087683.2, KRT8P5, SETBP1-DT, AC120349.1,
CTIF, LINC02837, CCDC68, LOC105372126, WDR7-OT1, RNU6-742P, AC113137.1, AC105094.1, PIGN, LOC100131011, AC079070.1, ENSG00000235297, KHSRP, ENSG00000267174, CLEC17A, ADGRE2, BRD4, RNA5SP470, ZNF536, AC005597.1, ZNF780B, RNU6-945P, ZNF235, AP2S1, GRWD1,
SULT2B1, FUZ, ZNF528, MYT1L, ENSG00000289300, ENSG00000289191, LPIN1, LOC124906147, LOC107985792, EFR3B, HADHA, MIR4263, SPAST, BIRC6-AS2, CYP1B1-AS1, ENSG00000232518, MAP4K3, SLC8A1, LOC101929667, COX7A2L, LINC01819, ENSG00000252804, ENSG00000279254, RNU6-439P, ENSG00000226702,
ENSG00000285755, PAPOLG, AC010733.2, RPL11P1, SMANTIS, TGFA-IT1, RN7SL160P, RNA5SP98, RNU6-1312P, ENSG00000233673, AC068057.1, LINC02936, ENSG00000227291, AC023347.1, ENSG00000290113, ENSG00000235128, WDR33, ENSG00000277306, TEX41, AC096589.1, CD302, AC009961.4, DHRS9, KLHL41, ENSG00000214369,
DLX2, DLX2-DT, NRAL, PJVK, FKBP7, ENSG00000234663, ENSG00000237877, ITGAV, MIR561, ENSG00000233766, AC013401.1, LINC01821, LOC124906142, ENSG00000227004, MTND4LP16, MTND4P29, ENSG00000231124, ICA1L, MIR3130-2, MIR3130-1, MAP2, LANCL1, VWC2L-IT1, TNS1, ENSG00000226666,
CT75, FAM124B, CUL3, ENSG00000237758, MSL3P1, TRPM8, ENSG00000229766, PLCB4, AL121782.1, AL049646.3, ENSG00000199719, ZNF337, ENSG00000226465, AL034550.1, CPNE1, AL049812.2, FITM2, AL357558.1, ENSG00000237423, ENSG00000232465, MIR4756, TUBB1, AJ009632.1, AP000962.3, MIR99A,
TMPRSS15, AL157359.2, ENSG00000226818, AP000235.1, AP000233.1, ATP5PF, AP001442.1, AF129075.1, ENSG00000205622, ENSG00000288885, C21orf58, PRMT2, ENSG00000225255, AL008721.2, ENSG00000232050, ENSG00000229088, ENSG00000235237, ANKRD54, MIR658, RPS19BP1, MRTFA-AS1, EP300, MIR1281, TRMU, AL031593.1,
CNTN4-AS2, SETD5, PPARG, CAPN7, COL6A4P1, ANKRD28, RFTN1, AC132807.1, PP2D1, ENSG00000229468, RARB, EOMES, KLHL25P1, SLC25A38, ZNF619, IQCF3, AC097015.1, CFAP20DC-AS1, UBA3, VPS51P4, RN7SL751P, LINC03214, EPHA6, LOC124909401, AC020651.1,
ZPLD1, ENSG00000236691, CIP2A, DZIP3, ENSG00000244144, AC092468.1, HEG1, ATP2C1, ENSG00000250592, TMEM108, BFSP2-AS1, ENSG00000249407, DBR1, NME9, FAIM, PLOD2, PLSCR5-AS1, AGTR1, TM4SF4, AC092944.1, AC079943.1, SHOX2, GFM1, RPL35AP10, MIR15B,
LINC01327, PDCD10, MECOM, MYNN, SKIL, FNDC3B, LOC124900555, NLGN1-AS1, ENSG00000282327, AC125613.1, AC084211.1, AC083801.2, ENSG00000229704, DLG1, RNU6-621P, AC147067.1, MIR4275, LOC100533708, ENSG00000249452, RNU6-931P, RNU5E-3P, ENSG00000251334, LINC02480, LOC100506444, AC110792.3,
RN7SKP30, CRACD, RNU6-1325P, LINC02271, HTN3, ODAM, ANKRD17, PARM1-AS1, USO1, MRPL1, LOC101928893, OR7E94P, ENSG00000290776, LOC124900890, ENSG00000250325, SEC31A, GRID2, ENSG00000248511, HMGB3P15, PDLIM5, RNU6-1059P, AC034154.1, ENSG00000248161, ENSG00000248740, AC098798.1,
ENSG00000250272, ENSG00000228358, SNORA24, ENSG00000230671, ENSG00000178636, MFSD8, ABHD18, LINC00616, CLGN, LINC02276, IL15, GUSBP5, LOC100419356, GYPA, MIR3140, RNU6-1196P, ENSG00000250910, AC096736.2, LINC02272, GASK1B-AS1, ETFDH, FSTL5-AS1, RNA5SP171, SAP30-DT, ENSG00000288776,
LOC105377543, LINC02509, RNU6-335P, AC026736.1, ENSG00000239112, LINC02150, MYO10, H3P17, H3P18, H3P19, LINC02223, RN7SL58P, AC106744.2, LINC02899, AC106754.1, CDH6, MRPS30, MRPS30-DT, RNA5SP182, LINC02118, AC008966.2, MTREX, ENSG00000248475, KIF2A, ENSG00000288643,
CWC27, LOC105379003, ENSG00000249057, LINC02997, PIK3R1, CDK7, OCLN, ENSG00000249149, LINC01331, ENSG00000248881, WDR41, AC108482.2, LOC102724637, ENSG00000287180, RFESD, LNPEP, PAM, LOC124901037, ENSG00000278958, SLC25A46, ENSG00000232633, ENSG00000250472, AC008494.3, ENSG00000250891, PRR16,
LOC102467226, SNX2, CSNK1G3, MACROH2A1, ZMAT2, DIAPH1, AC005753.1, AC005753.3, ENSG00000254099, FGF1, SPINK6, SLC36A3, FAXDC2, LOC124900203, GABRA1, AC010291.1, AC008662.1, CPEB4, CDYL, ENSG00000183674, ENSG00000229401, RNU6-1114P, ENSG00000262400, H4C5, H3C6,
H2BC9, H3C7, ENSG00000290055, ABT1, H4C12, H1-5, RPS17P1, DHX16, PBX2, HLA-DPA1, SRSF3, ENSG00000279942, ENSG00000231150, BICRAL, DEFB114, GSTA4, ENSG00000228231, NPM1P36, SCAT8, LINC02549, LOC105377848, LOC124901508, RNU6-975P, AL591030.1, RPSAP72,
SNORD50B, AKIRIN2, FAXC, COQ3, RNU6-1106P, RNU6-1299P, SCML4, OSTM1, RNU6-1144P, AFG1L, METTL24, GTF3C6, ENSG00000285446, TRAPPC3L, AL591428.1, HEY2-AS1, TRMT11, YAP1P3, AL513524.1, ENSG00000234567, LINC03002, BCLAF1, MAP7, ABRACL, ENSG00000216811,
AL138916.2, STXBP5-AS1, RNU6-1222P, SYNE1, RNU6-896P, ENSG00000275419, SERAC1, GTF2H5, LOC124901447, AL133538.1, PDCD2, GPER1, RADIL, TNRC18, AC092171.4, ENSG00000244167, LOC105375148, AC004879.1, TAS2R2, DGKB, AC005550.1, ENSG00000232492, MALSU1, AC005165.3, ENSG00000225264,
DPY19L2P3, AC007285.2, NOD1, ENSG00000196295, AC005154.3, ENSG00000281039, LINC03013, MATCAP2, GPR141, ENSG00000290149, ENSG00000106540, UBE2D4, SEPTIN7P2, LOC730338, AC020743.3, AC124014.1, ENSG00000288525, ZNF713, MTATP6P18, MTCO3P8, MIR6839, AC073349.4, SBDS, TYW1, AUTS2,
SBDSP1, TYW1B, RPL13AP17, ENSG00000287488, ENSG00000223514, ENSG00000228711, ABCB1, EEF1A1P28, TEX47, MIR591, SEM1, ENSG00000231764, ENSG00000274709, MYH16, TMEM225B, RN7SL416P, AGFG2, ENSG00000279482, SRPK2, ENSG00000287829, LINC02476, RNU6-517P, ASB15, AC006148.1, SSU72L6,
POT1, ENSG00000224897, LOC100420864, AC002057.2, AC000123.1, ENSG00000279265, RNY1P11, LINC-PINT, ENSG00000234352, TRBV6-6, TRBV6-7, TRBV6-8, TRBV23-1, AC244472.1, RNU6-1184P, LOC124901766, ENSG00000286171, AC073140.2, AC074257.1, CNPY1, AC008060.2, RPL26P23, RNF32, AC026950.2, KBTBD11-OT1,
AC034111.2, MIR4286, AC022039.1, GFRA2, TNFRSF10C, ADRA1A, RNU6-1086P, SMIM18, ENSG00000286693, AC124290.2, AC016813.1, ENSG00000254067, SIRLNT, LOC105375814, ENSG00000253688, PXDNL, AC064807.4, TMEM68, CHD7, MIR124-2HG, LINC00967, RNU6-1300P, ENSG00000253777, LOC124902076, MRPS28,
FABP9, OTUD6B, OTUD6B-AS1, AC016885.1, OSR2, ENSG00000237704, ODF1, LOC105369147, RIMS2, RPL17P32, ENSG00000251003, ENSG00000253434, ENSG00000244642, ENSG00000271219, AC037486.1, RNU6-628P, ZHX1-C8orf76, ENSG00000253438, PVT1, MIR1204, AC133634.1, MIR30B, LINC02055, ZNF696, RPS6P11,
ERMP1, KDM4C, AL161443.1, TYRP1, LURAP1L, LURAP1L-AS1, ENSG00000233551, NDUFA5P3, MLLT3, CDKN2B-AS1, MIR876, DNAJA1, APTX, MIR4477A, AL451127.1, LOC100420008, ENSG00000270627, MTND2P9, MTCO1P51, ENSG00000278988, ENSG00000237529, ENSG00000286850, LOC105376174, ENSG00000230418, ENSG00000229830,
ENSG00000200131, RNY4P18, MIR7702, ENSG00000214761, AL589923.1, AL161908.2, DENRP4, AL158207.2, BRD3OS, PLCXD1, AKAP17A, AMELX, EIF2S3, RNU6-894P, CFAP47, GRIPAP1, ZC4H2, ENSG00000230673, ATRX, COX7B, ENSG00000233484, ENSG00000271322, ENSG00000224471, ENSG00000226056, MTCYBP32,
RNU7-69P, MBNL3, RNU6-98P, OR4G4P, MTCO3P12, MTATP8P1, MTATP6P1, ENSG00000285268, FAM41C, TNFRSF9, RERE, ENSG00000271264, KIF1B, MTOR-AS1, MTOR, AL031731.1, KAZN, RCC2, ENSG00000290096, AL139254.3, USP48, ENSG00000234397, ENSG00000266802, ENSG00000289014, LUZP1,
ID3, PNRC2, RCAN3AS, AL031280.1, DHDDS, DNAJC8, EPB41, ENSG00000277916, ENSG00000231251, RN7SL371P, PEF1, ENSG00000235790, AC114488.3, TMEM39B, AK2, ZMYM6, ZMYM1, ENSG00000271741, AC117945.1, LOC124904023, RNU6-636P, RNU7-121P, ENSG00000226745, ZMPSTE24, ZFP69,
NFYC, HIVEP3, CCDC30, YBX1, ENSG00000285728, ZNF691, ZNF691-DT, ST3GAL3-AS1, RNU6-369P, RNU5E-6P, TOE1, MUTYH, COX7BP4, MKNK1-AS1, ENSG00000236476, FOXD2-AS1, ENSG00000235105, ELAVL4-AS1, C1orf185, TTC39A, EPS15, NRDC, SCP2, ENSG00000280378, LINC02784,
MIR4422HG, RPL23AP85, C8B, ENSG00000237352, AL592431.2, LINC01748, NFIA, TM2D1, ROR1-AS1, AL513493.1, RNU4-88P, C1orf141, RNU6-586P, SERBP1, GNG12-AS1, WLS, DEPDC1-AS2, ZRANB2, ZRANB2-DT, NEGR1-IT1, RNU4ATAC8P, ENSG00000230863, PIGK, ENSG00000289212, ENSG00000233099,
NEXN-AS1, FUBP1, ENSG00000227556, PTGFR, ADGRL4, ENSG00000288822, ENSG00000277670, ADGRL2, TTLL7-IT1, SAMD13, DNAI3, CLCA4, LOC105378831, PKN2-AS1, GBP2, LOC128092251, RN7SKP272, RNU6-695P, AC092805.1, BTBD8, GFI1, EVI5, BCAR3, ENSG00000234099, MTND3P21,
ENSG00000233129, LOC124905716, LOC105379825, LINC02607, LOC101060164, NDUFS5P2, RN7SL831P, DPYD-AS1, DPYD-AS2, MIR137HG, LINC01708, RTCA, ENSG00000224616, ENSG00000215871, EXTL2, AC104506.1, OLFM3, COL11A1, AL355306.2, FNDC7, ENSG00000228665, TAF13, AMPD2, GNAT2, ENSG00000224927,
PROK1, CD53, CEPT1, DRAM2, ENSG00000231346, RNU6-151P, INKA2-AS1, CAPZA1, OLFML3, MAB21L3, LINC01762, MIR320B1, CD101, LOC124900444, ENSG00000228217, RNA5SP56, RBM8A, ENSG00000280778, HJV, H2AC20, H2BC21, BOLA1, H2AC21, VPS45, ENSG00000285184,
ANP32E, RNU2-17P, RPRD2, GOLPH3L, RPS27AP6, ZNF687-AS1, PI4KB, AL391069.3, LOC124900437, MIR554, TDRKH, TDRKH-AS1, RN7SL44P, ENSG00000238279, ILF2, GATAD2B, LOC101928059, AL162591.2, FDPS, LAMTOR2, UBQLN4, LMNA, PMF1, PMF1-BGLAP, FCRL3-AS1,
SPTA1, OR6N1, AIM2, FCER1A, ENSG00000276632, CD244, DDR2, RN7SL861P, RGS4, RGS5-AS1, ENSG00000225755, PBX1, RPL26P12, POU2F1, ENSG00000272205, Z99943.1, ENSG00000250762, MPC2, DCAF6, SLC19A2, MRPS10P1, ENSG00000232959, LINC01681, GORAB, GORAB-AS1,
ENSG00000231424, DNM3-IT1, MIR199A2, ENSG00000230630, LOC646870, RNA5SP68, ENSG00000236535, RABGAP1L, ENSG00000270575, RASAL2, TOR1AIP1, AL353708.3, ENSG00000228918, ENSG00000270443, RNASEL, ENSG00000271269, RGL1, ENSG00000233583, RNU7-183P, MCRIP2P2, PDC, LINC01036, FDPSP1, ENSG00000226486, ENSG00000232212,
AL391645.1, ENSG00000228020, ENSG00000228215, RGS2, LINC01031, ENSG00000227240, KCNT2, AL365258.1, C1orf53, LHX9, NEK7, AC105941.1, ZNF281, AC104461.1, LOC101929305, TMEM9, AC092800.1, PPP1R12B, ENSG00000229120, ENSG00000231547, ATP2B4, ZC3H11A, ZBED6, PLEKHA6, RPL13AP11,
RBBP5, LEMD1, PFKFB2, YOD1, AL606753.2, C1orf74, RNU5A-8P, ENSG00000279333, ENSG00000234233, MIR3122, PPP2R5A, CENPF, ENSG00000287008, ESRRG, GPATCH2, SPATA17, ENSG00000228247, LINC01653, LOC124904666, LYPLAL1, LYPLAL1-DT, ENSG00000225920, AC096642.1, AL451081.1, ENSG00000234863,
RN7SL464P, HDAC1P2, LINC02257, AL513314.1, LOC105372984, SEPTIN7P13, DEGS1, ENAH, LIN9, CDC42BPA, FAM133FP, H2AC25, LINC01682, AL118511.3, ENSG00000288037, MAP3K21, ENSG00000228044, AL359921.2, ENSG00000289628, MTND2P27, MTCO1P38, AL359551.1, LOC100506929, KMO, AL606534.1,
SDCCAG8, HNRNPU, SMYD3-AS1, ENSG00000235386, ENSG00000235818, ENSG00000232908, ENSG00000224830, ENSG00000226191, OR2T10, AL392083.1, AL441943.2, AL713851.2, ENSG00000289897, AL390835.1, ENSG00000271251, LINC02676, AC044784.1, LINC00709, LINC02670, ENSG00000228027, ENSG00000252537, ENSG00000275001, CUBN, VIM, CACNB2,
MIR1915HG, RNU6-1141P, DNAJC1, AL158211.1, ARHGAP21, RN7SKP220, LINC00836, RNU6-632P, RNU6-452P, ENSG00000237746, RNU4ATAC6P, MIR604, ENSG00000234814, ENSG00000291294, ZNF438, ENSG00000289412, EPC1, EPC1-AS1, CCDC7, ENSG00000286409, NRP1, ELOBP4, AL157387.1, LINC00839, LINC02632,
AL137026.3, ENSG00000243349, ENSG00000290529, NCOA4, MAPK8, FAM170B-AS1, AC069547.2, ENSG00000231345, AL355314.2, CISD1, ENSG00000226557, FAM13C, AC026391.1, ANK3, TMEM26, ARID5B, NRBF2, CYP2C61P, ENSG00000273360, DNAJC12, HERC4, MYPN, PBLD, TYSND1, AC073176.2,
CDH23-AS1, AL513185.1, MCU, AC016542.1, AL731575.1, ENSG00000213514, LINC00856, AL359195.1, WARS2P1, LINC00858, AL136982.2, MINPP1, ENSG00000237205, LIPF, ACTA2-AS1, AL157394.3, ENSG00000228938, HECTD2, TNKS2, ENSG00000276490, ENSG00000274691, CCNJ, NANOGP6, RPS15AP29, ENSG00000213277,
TAF5, COL17A1, GSTO2, ENSG00000228261, AL589166.1, SORCS1, SMNDC1, ENSG00000203497, AL136119.1, RPS15AP30, AL592546.3, VWA2, CCDC172, PRDX3, ENSG00000234569, WDR11, WDR11-DT, AC063960.1, AL160290.1, DHX32, CLRN3, AL354950.1, C10orf143, LOC124900609, IFITM3,
AC136475.5, TSSC2, AC113331.1, OR52N3P, GVINP2, ENSG00000291143, OLFML1, TMEM41B, ENSG00000254957, RNA5SP331, RNU7-49P, PIK3C2A, AC009652.1, NAV2-AS4, NELL1-AS1, AC116534.1, LINC01495, LOC105376588, ENSG00000255418, ENSG00000255293, ENSG00000254594, ANO3, FIBIN, LIN7C, BDNF-AS,
ENSG00000224411, ENSG00000271332, ARL14EP, ARL14EP-DT, IMMP1L, ELP4-AS1, QSER1, ENSG00000271369, WEE2P1, ENSG00000254562, LINC01499, LINC02741, ENSG00000255300, HNRNPKP3, AC068205.1, ENSG00000254512, ENSG00000283483, CKAP5, MIR4487, FNBP4, OR4C10P, ENSG00000255551, ENSG00000254728, OR4C46, ENSG00000290405,
OR10AG1, OR8I2, OR8J3, OR8J2, OR5AL2P, ENSG00000290753, GLYATL2, GLYATL1P1, LINC02739, ENSG00000255139, FADS1, ZBTB3, SF1, ENSG00000269038, ATG2A, MALAT1, AP000769.2, ENSG00000278217, KDM2A, ENSG00000254924, ALG1L9P, RNA5SP342, NUMA1, LRRC51, LRTOMT,
ANAPC15, RAB6A, MRPL48, PGM2L1, AP001085.1, MIR548AL, POLD3, ENSG00000227615, UVRAG, ENSG00000255507, AAMDC, NARS2, DLG2, TMEM126B, TMEM126A, CREBZF, SYTL2, RN7SL225P, CCDC81, ENSG00000254727, ENSG00000254733, ENSG00000278989, ENSG00000279836, RNU6-1135P, NOX4,
ENSG00000280379, SLC36A4, ENSG00000279454, AMOTL1, LOC100420803, CNTN5, ENSG00000255547, CFAP300, BIRC3, MMP20, ENSG00000254569, ENSG00000204403, ENSG00000255430, ENSG00000254767, EXPH5, AP001781.1, DIXDC1, ENSG00000212397, AP003100.2, RNU7-187P, ZW10, LOC101928940, AP000997.3, RNY4P6, ENSG00000234268,
RPS4XP12, SNORD14C, RNU1-21P, OR10G7, OR8B2, CCDC15, CCDC15-DT, RN7SKP279, ENSG00000289398, TMEM45B, LOC105369576, WNK1, RAD52, AC004803.1, ITFG2, ITFG2-AS1, ENSG00000258325, NCAPD2, MRPL51, LPAR5, COPS7A, AC125494.3, ENSG00000288814, LPCAT3, CD163,
RPL15P17, CLEC4D, ENSG00000256661, KLRC4, ENSG00000255819, KLRC1, ENSG00000235930, TAS2R10, LOC100420580, PRR4, TAS2R20, ENSG00000274551, CREBL2, AC008115.1, AC007688.3, RNU6-590P, ATF7IP, PLBD1-AS1, EPS8, DERA, AC007552.2, AC007529.1, MIR3974, PLEKHA5, AEBP2,
ENSG00000240328, ENSG00000256287, PYROXD1, GYS2, ETNK1, ETNK1-DT, SOX5, BCAT1, ENSG00000255921, AC023510.2, LMNTD1, AC019209.2, SSPN-AS1, PPFIBP1, AC009509.2, ENSG00000256377, FAR2-AS1, AC009318.3, LINC02386, CAPRIN2, LINC00941, AC010198.1, AC048344.4, FGD4, YARS2,
AC087588.3, AC023158.2, ALG10, ALG10B, ENSG00000257237, REDIC1, ENSG00000289310, CNTN1, ENSG00000257164, LINC02402, PUS7L, IRAK4, NELL2, AC025031.4, AC079906.1, SNORA2B, ENSG00000257730, LINC02395, ENSG00000271018, HIGD1C, AC008121.3, SLC4A8, SLC4A8-AS1, HNRNPA3P10, KRT81,
SP1, PRR13, ENSG00000257379, PCBP2, HOXC5, MIR615, OR9K1P, OR6C68, ENSG00000257569, SPRYD4, LINC02388, SLC16A7, RPS3P6, MON2-AS1, ENSG00000290896, LOC124903101, ENSG00000243024, TBC1D30, GNS, ENSG00000288591, AC107308.1, IRAK3, CAND1, IFNG-AS1, RAB3IP,
MYRFL, ENSG00000289283, CNOT2, PTPRR, RNU6-1012P, ENSG00000258332, ENSG00000257998, GLIPR1L2, NAP1L1, OSBPL8, ENSG00000257526, ENSG00000257956, PTPRQ, PPFIA2-AS1, PPFIA2, ALX1, AC016993.1, ZC3H11D, RLIG1, RNA5SP364, CEP290, DUSP6, RNU6-148P, AC009522.1, ENSG00000258290
